microRNA set: FAM76B
Species: Homo sapiens
Database: miEAA, NPInter mature

microRNAs (13):
hsa-miR-1276, hsa-miR-137-3p, hsa-miR-138-2-3p, hsa-miR-191-3p, hsa-miR-25-3p, hsa-miR-32-3p, hsa-miR-331-3p, hsa-miR-363-3p, hsa-miR-367-3p, hsa-miR-370-3p, hsa-miR-548d-3p, hsa-miR-92a-1-5p, hsa-miR-92b-3p
